AOC4P (amine oxidase copper containing 4, pseudogene)
Homo sapiens, LncTarD

Positively regulated targets (2):
- COL1A2 (collagen type I alpha 2 chain): Epithelial ovarian cancer, transcriptional regulation, cell migration(+);cell invasion(+); PMID 32334623
- UHRF1 (ubiquitin like with PHD and ring finger domains 1): Colon cancer, protein stability, tumorigenesis(+); PMID 26768845

Negatively regulated targets (4):
- MAPK3 (mitogen-activated protein kinase 3): Gastric cancer, cell proliferation(+);cell migration(+);cell invasion(+);apoptosis process(-); PMID 31696472
- MAPK8 (mitogen-activated protein kinase 8): Gastric cancer, cell proliferation(+);cell migration(+);cell invasion(+);apoptosis process(-); PMID 31696472
- MMP2 (matrix metallopeptidase 2): Non-small cell lung cancer, cell viability(-);cell invasion(-);WNT/beta-catenin signaling pathway(-);apoptosis process(+); PMID 32325081
- p38: Gastric cancer, cell proliferation(+);cell migration(+);cell invasion(+);apoptosis process(-); PMID 31696472

Targets reported both ways (1):
- MMP9 (matrix metallopeptidase 9): Non-small cell lung cancer, cell viability(-);cell invasion(-);WNT/beta-catenin signaling pathway(-);apoptosis process(+); Epithelial ovarian cancer, transcriptional regulation, cell migration(+);cell invasion(+); PMID 32325081, 32334623
